Organism: Mus musculus
Source: miEAA, miRPathDB GO Cellular component mature

microRNAs (1):
- mmu-miR-3093-3p

microRNA set: secretory granule membrane
